map3k6
Homo sapiens, Harmonizome dataset GeneRIF Biological Term Annotations

mitogen-activated protein kinase kinase kinase 6. This gene encodes a serine/threonine protein kinase that forms a component of protein kinase-mediated signal transduction cascades. The encoded kinase participates in the regulation of vascular endothelial growth factor (VEGF) expression. Alternative splicing results in multiple transcript variants. [provided by RefSeq, Jul 2014] (NCBI Entrez Gene Database, 9064)

Set type: biological term
Association: gene-biological term associations from literature-supported statements describing functions of genes
Measurement: association by literature curation

Genes (2):
- VEGFA (vascular endothelial growth factor A)
- MAP3K6 (mitogen-activated protein kinase kinase kinase 6)
